negative regulation of glycoprotein biosynthetic process
Homo sapiens, Gene Ontology annotations

Any process that decreases the rate, frequency, or extent of the chemical reactions and pathways resulting in the formation of a glycoprotein, a protein that contains covalently bound glycose (i.e. monosaccharide) residues; the glycose occurs most commonly as oligosaccharide or fairly small polysaccharide but occasionally as monosaccharide.

Identifier: GO:0010561
Parent terms: is a negative regulation of macromolecule biosynthetic process; is a regulation of glycoprotein biosynthetic process; is a negative regulation of glycoprotein metabolic process
Regulates: negatively regulates glycoprotein biosynthetic process
Child terms with annotated genes: negative regulation of amyloid precursor protein biosynthetic process (21); negative regulation of proteoglycan biosynthetic process (2)
Aspect: biological process
Evidence codes: IDA direct assay; IEA electronic annotation; ISS sequence or structural similarity

Genes annotated directly (8):
- MESD (mesoderm development LRP chaperone): involved in, IEA
- MGAT4D (MGAT4 family member D): involved in, IEA
- MEST (mesoderm specific transcript): involved in, ISS
- ACOT8 (acyl-CoA thioesterase 8): involved in, IDA PMID:9153233
- MIR144 (microRNA 144): acts upstream of, IDA (has input FN1; part of negative regulation of epithelial to mesenchymal transition) PMID:27785072
- JAK3 (Janus kinase 3): involved in, ISS (has input FASLG)
- MIR520C (microRNA 520c): acts upstream of, IDA (has input FN1) PMID:29048659
- HBEGF (heparin binding EGF like growth factor): involved in, IEA

Further genes annotated to more specific terms (21):
ABCA7, ADAM10, AGO2, BACE2, FAM20B, GDPD5, ITM2A, ITM2B, ITM2C, MIR101-1, MIR106A, MIR147A, MIR153-1, MIR17, MIR20A, MIR298, MIR31, MIR323A, MIR455, MIR644A, SLC2A10
